Organism: Macaca mulatta
Source: Gene Ontology annotations
Aspect: biological process
Evidence codes: IBA biological aspect of ancestor; IEA electronic annotation

Genes annotated directly (5):
- RUFY3 (RUN and FYVE domain containing 3): involved in, IBA
- KLK4 (kallikrein related peptidase 4): involved in, IBA; IEA
- KLK5 (kallikrein related peptidase 5): involved in, IBA
- RELT (RELT TNF receptor): involved in, IEA; IBA
- MMP20 (matrix metallopeptidase 20): involved in, IBA

Genes annotated directly: involved in, IEA (5):
- AMELX (amelogenin X-linked)
- CFTR (CF transmembrane conductance regulator)
- ITGB6 (integrin subunit beta 6)
- SLC24A4 (solute carrier family 24 member 4)
- ASCL5 (achaete-scute family bHLH transcription factor 5)

Further genes annotated to more specific terms (3):
- FAM20C (FAM20C golgi associated secretory pathway kinase)
- FAM20A (FAM20A golgi associated secretory pathway pseudokinase)
- AMELY (amelogenin Y-linked)

GO term: amelogenesis
The process whose specific outcome is the formation of tooth enamel, occurring in two stages: secretory stage and maturation stage.
Identifier: GO:0097186
Synonyms: enamel development
Parent terms: is a odontogenesis of dentin-containing tooth; is a anatomical structure formation involved in morphogenesis
Child terms with annotated genes: enamel mineralization (4)
